Organism: Macaca mulatta
Source: Gene Ontology annotations
Aspect: biological process
Evidence codes: IEA electronic annotation

Genes annotated directly (1):
- ITGB1 (integrin subunit beta 1): involved in, IEA

GO term: larval development
The process whose specific outcome is the progression of the larva over time, from its formation to the mature structure. The larva is the early, immature form of an that at birth or hatching is fundamentally unlike its parent and must metamorphose before assuming the adult characters.
Identifier: GO:0002164
Parent terms: is a multicellular organism development; is a post-embryonic development; is a animal gross anatomical part developmental process
